Organism: Mus musculus
Source: Gene Ontology annotations (part 2 of 2)
Aspect: biological process
Evidence codes: EXP inferred from experiment; IBA biological aspect of ancestor; IDA direct assay; IEA electronic annotation; IEP expression pattern; IGI genetic interaction; IMP mutant phenotype; ISO sequence orthology; ISS sequence or structural similarity; NAS non-traceable author statement; TAS traceable author statement

Genes annotated directly, continued:
- Spata16: acts upstream of or within, IMP PMID:29065458 | involved in, IEA; IBA
- Tmprss12: involved in, IMP PMID:35547804
- Cox7b2: acts upstream of or within, IMP PMID:34326397
- Ybx3: acts upstream of or within, IMP PMID:16954378
- Brca2: acts upstream of or within, IMP PMID:9398843 | involved in, ISO
- Crkl: acts upstream of or within, IMP PMID:28439006
- Mybl1: involved in, IMP PMID:21750041; IMP PMID:23523368
- Eif2s3y: acts upstream of or within, IGI with Sry PMID:24263135; IGI with Sry PMID:28339606
- Sycp3: acts upstream of or within, IGI with Sycp1 PMID:22164254 | involved in, IMP PMID:10678170
- Rplp0 (ribosomal protein lateral stalk subunit P0): involved in, NAS PMID:36517592
- Fam170a: acts upstream of or within, IMP PMID:32588889
- Sox8: acts upstream of or within, IMP PMID:18342849; IGI with Sox9 PMID:19124014
- Tex19.2: involved in, IMP PMID:28254886; IBA
- Arid4a: acts upstream of or within, IGI with Arid4b PMID:23487765
- Gli1: acts upstream of or within, IDA PMID:11717126
- Stra8: involved in, IMP PMID:32032549; IBA
- Trip13: involved in, IMP PMID:20711356
- Slc4a2: involved in, IMP PMID:14673081
- Btbd18: involved in, IMP PMID:28292424; IBA
- Cfap91: involved in, ISS; IEA; ISO
- Rpl10l: involved in, IMP PMID:28502657; NAS PMID:36517592; IBA; ISO
- Cdk16: involved in, IMP PMID:22184064
- Htt: acts upstream of or within, IMP PMID:11062468
- Catsper4: involved in, NAS PMID:34225353
- Mettl14: involved in, IMP PMID:28914256
- Foxj2: involved in, IMP PMID:27316861
- Mlh1: acts upstream of or within, IMP PMID:12217320; IMP PMID:8674118
- Dlec1: involved in, IMP PMID:33144677
- Lrguk: involved in, IMP PMID:25781171; IBA
- Prm2: involved in, IMP PMID:12620939
- Ddx4 (DEAD box helicase 4): acts upstream of or within, IMP (occurs in testis) PMID:10766740 | involved in, IMP PMID:20439430; IMP PMID:28633017
- Dpcd: acts upstream of or within, IMP (occurs in germ cell of testis) PMID:21746835
- Sry: acts upstream of or within, IGI with Eif2s3y PMID:24263135; IGI with Eif2s3y PMID:28339606
- Krt9: involved in, IMP PMID:16015579; ISO
- Hps1: acts upstream of or within, IMP PMID:30786955
- Galnt3: acts upstream of or within, IMP (occurs in seminiferous tubule) PMID:19213845
- Atn1: acts upstream of or within, IMP PMID:19681162
- Sbf1: acts upstream of or within, IMP (occurs in testis) PMID:11994405
- Rpl34: involved in, NAS PMID:36517592
- Prss21 (serine protease 21): acts upstream of or within, TAS PMID:11231276 | involved in, IBA; IEA
- Cwf19l2: acts upstream of or within, IMP PMID:38889293
- Tuba8: involved in, IMP PMID:21041996
- Rhox8: acts upstream of or within, IMP PMID:25972016
- Dnmt3c: acts upstream of, IMP PMID:27856912; IMP PMID:28854222 | acts upstream of or within, IMP PMID:27856912
- Pfn4: involved in, IMP PMID:35950913
- Cep128: acts upstream of or within, IMP PMID:35296684
- Catsperg2: involved in, NAS PMID:34225353
- Bik: acts upstream of or within, IGI with Bcl2l11 (occurs in epididymal duct) PMID:16270031
- Ccdc33: involved in, NAS PMID:20068295
- Dmc1: acts upstream of or within, IMP PMID:12855593; IGI with Mei1 PMID:15928951; IMP PMID:15928951 | involved in, IEA
- Rpl29: involved in, NAS PMID:36517592
- Dnmt3l: acts upstream of or within, IMP PMID:11934864; IMP PMID:25503965 | involved in, IMP PMID:15318244
- Misfa: involved in, IMP PMID:35228556
- Cby3: involved in, IMP PMID:38197861
- Abcg2: involved in, IDA PMID:19032939
- Adam1b: involved in, NAS PMID:12095680
- Rpl13 (ribosomal protein L13): involved in, NAS PMID:36517592
- Rpl27: involved in, NAS PMID:36517592
- Spata2: acts upstream of or within, IMP PMID:29025062
- B4galnt1: acts upstream of or within, IMP (occurs in seminiferous tubule) PMID:18308723
- Gpx5: involved in, IDA PMID:19546506
- Rpl35a: involved in, NAS PMID:36517592
- Sohlh2: involved in, IDA PMID:22056784; IEA
- Ros1: acts upstream of or within, IMP PMID:12773415 | involved in, IMP PMID:8675006
- Rgs2: involved in, IEP PMID:14581517
- Rpl6: involved in, NAS PMID:36517592
- Iftap: acts upstream of or within, IMP PMID:30521625 | involved in, IBA
- Rpl37: involved in, NAS PMID:36517592
- Prok2: involved in, ISS; IEA; ISO
- Spdya: acts upstream of or within, IMP PMID:28031483
- Pum1: involved in, IMP PMID:22342750
- Pln: involved in, IDA PMID:30733280
- Hsf1: acts upstream of or within, IGI with Hsf2 PMID:14994269
- Dcaf8: acts upstream of or within, IMP PMID:33855678
- Bax: acts upstream of or within, IGI with Bcl2l1 PMID:10894153; IMP PMID:11906913; IMP PMID:7569956
- Dmxl2: acts upstream of or within, IMP PMID:30735494
- Ift27: involved in, IMP PMID:28964737
- Rpl36: involved in, NAS PMID:36517592
- Spef2: acts upstream of or within, IMP PMID:21715716
- Hspa2: involved in, IMP PMID:24557841
- Dnmt3a: acts upstream of or within, IMP PMID:11934864
- Rpl39l: involved in, IMP PMID:34825148; IMP PMID:36517592; NAS PMID:36517592; IBA
- Nanos2: acts upstream of or within, IMP (occurs in germ cell of testis) PMID:12947200 | involved in, IMP PMID:19745153
- Rbp4: acts upstream of or within, IMP PMID:16586441
- Foxj3: involved in, IMP PMID:27739607
- Nr2c2: acts upstream of or within, IMP PMID:15199144
- Catsperh (catsper channel auxiliary subunit eta): involved in, NAS PMID:34225353
- Ift20: acts upstream of or within, IMP PMID:31816150 | involved in, IMP PMID:27682589
- Hoxa10: acts upstream of or within, IGI with Hoxa11 PMID:23760953; IGI with Hoxa9 PMID:23760953
- Serpina5 (serine (or cysteine) peptidase inhibitor, clade A, member 5): involved in, IMP PMID:11120760
- Meig1: acts upstream of or within, IMP PMID:20004656; IMP (occurs in spermatid) PMID:23258628
- Zfp296 (zinc finger protein 296): involved in, IEP PMID:11063263
- Rpl3: involved in, NAS PMID:36517592
- Poc1b: acts upstream of or within, IMP PMID:30298696; IMP PMID:37070736
- Brdt: involved in, IMP PMID:17728347; IBA
- Bag6: involved in, IMP PMID:18678708
- Fance (Fanconi anemia, complementation group E): acts upstream of or within, IMP PMID:27486799
- Rpl23: involved in, NAS PMID:36517592
- Map7: acts upstream of or within, IMP PMID:10837026
- D1Pas1: acts upstream of or within, IMP PMID:27473657
- Rpl5: involved in, NAS PMID:36517592
- Mir449b: acts upstream of or within, IGI with Mir34b PMID:24982181; IGI with Mir34c PMID:24982181; IGI with Mir449a PMID:24982181; IGI with Mir449c PMID:24982181
- Cldn11: acts upstream of or within, IMP PMID:10612400
- Crtap: involved in, IEP PMID:14581517
- Sohlh1: acts upstream of or within, IMP (occurs in testis) PMID:16564520 | involved in, IDA PMID:22056784; IEA
- Tesmin: involved in, IMP PMID:31916570
- Tdrd12: involved in, IMP PMID:24067652
- Rpl11: involved in, NAS PMID:36517592
- Prdm9 (PR domain containing 9): acts upstream of or within, IMP PMID:19074312
- Dcaf12: acts upstream of or within, ISO
- Cntln: acts upstream of or within, IMP PMID:34389728
- Rsbn1: involved in, IMP PMID:34185806
- Spmap2: acts upstream of or within, IMP PMID:10747865 | involved in, IBA
- Pafah1b2: acts upstream of or within, IGI with Pafah1b3 PMID:12551946; IMP PMID:12551946 | involved in, IMP PMID:12775763; IBA
- Tssk1 (testis-specific serine kinase 1): involved in, TAS PMID:10781952
- Ovol1: acts upstream of or within, IMP (occurs in testis) PMID:15716349; IMP PMID:9808631
- Mettl3: involved in, IMP PMID:28809392; IMP PMID:28914256; IMP PMID:32943573
- Rpl14: involved in, NAS PMID:36517592
- Akap4: involved in, IMP PMID:12167408; IMP PMID:31255637
- Sgpl1: acts upstream of or within, IMP PMID:19056881
- Stk33: involved in, IMP PMID:29155043; IMP PMID:37146716; IMP PMID:38781365; IEA; 1 more
- Cip2a (cell proliferation regulating inhibitor of protein phosphatase 2A): acts upstream of or within, IMP (occurs in testis) PMID:22461891
- Kit: involved in, IMP PMID:20536544; ISO; IEA
- M1ap: involved in, IEP PMID:16881047; IMP PMID:23269666; IEA; ISS; 2 more
- Gk2: involved in, IMP PMID:28852571; IMP PMID:30662012
- Zfp628: involved in, IMP PMID:31932482
- Larp7 (La ribonucleoprotein 7, transcriptional regulator): involved in, IMP PMID:32017896
- Ggt1 (gamma-glutamyltransferase 1): acts upstream of or within, IMP PMID:9139708
- Bmp8a: acts upstream of or within, IMP PMID:9463357
- Neurl4: acts upstream of or within, IMP PMID:35157000
- Arrdc5: involved in, IMP PMID:37069147; IMP PMID:37997706
- Cfap54: involved in, IMP PMID:26224312
- Slc72a1: acts upstream of or within, IMP PMID:27107036 | involved in, IBA
- Patz1: acts upstream of or within, IMP PMID:18241078
- Piwil4: acts upstream of or within, IMP PMID:25503965 | involved in, IMP PMID:17395546; IMP PMID:18381894; IMP PMID:22020280; IBA; 1 more
- Ube2b: acts upstream of or within, TAS PMID:9922113
- Ccdc159: acts upstream of or within, IMP PMID:38236177
- Zcwpw1: involved in, IMP PMID:31453335; IMP PMID:32374261
- Rpl21: involved in, NAS PMID:36517592
- Spag17: involved in, IMP PMID:29690537
- Hoatz: involved in, IMP PMID:32248064
- Cit: acts upstream of or within, IMP (occurs in testis) PMID:12432070
- Tssk3 (testis-specific serine kinase 3): involved in, IEP PMID:10781952
- H1f6: acts upstream of or within, IGI with Smcp PMID:15051954 | involved in, IBA
- Gmcl1: acts upstream of or within, TAS PMID:11591818
- Nek1 (NIMA (never in mitosis gene a)-related expressed kinase 1): acts upstream of or within, IMP PMID:10618398
- Ift81: involved in, IEP PMID:12549821; IMP PMID:32233951
- Acox1: acts upstream of or within, IMP PMID:8798738
- Tspan8: acts upstream of or within, IDA PMID:27733379
- Crem: acts upstream of or within, TAS PMID:12062093; IMP PMID:14757819
- Rpl32: involved in, NAS PMID:36517592
- Cep78 (centrosomal protein 78): acts upstream of or within, IMP (occurs in sperm) PMID:39747485
- Rpl13a: involved in, NAS PMID:36517592
- Clock: involved in, IMP PMID:22900038
- Gata4: acts upstream of or within, IMP (occurs in mouse) PMID:21172404
- Creb3l4: acts upstream of or within, IMP (occurs in testis) PMID:16107712
- Rpl26: involved in, NAS PMID:36517592
- Hoxa9: acts upstream of or within, IGI with Hoxa10 PMID:23760953; IGI with Hoxa11 PMID:23760953
- Pafah1b3: acts upstream of or within, IGI with Pafah1b2 PMID:12551946; IMP PMID:12551946 | involved in, IBA
- Nr0b1: acts upstream of or within, IMP (occurs in testis) PMID:11356697; IMP (occurs in testis) PMID:9843206 | involved in, IBA
- Tex15 (testis expressed gene 15 meiosis and synapsis associated): acts upstream of or within, IMP (occurs in testis) PMID:18283110
- Mei1: acts upstream of or within, IGI with Dmc1 PMID:15928951; IMP PMID:15928951
- Fshb: acts upstream of or within, IGI with Acvr2a PMID:11459797
- Terb2: acts upstream of or within, IMP PMID:30718482
- Bsg: involved in, IMP PMID:23727514
- Uba52: involved in, NAS PMID:36517592
- Cfap43: acts upstream of or within, IGI with Cfap44, Armc2, Ccdc146 PMID:35451961; IMP PMID:35451961
- Sod1: acts upstream of or within, IMP PMID:16036348
- Morc1: acts upstream of or within, IMP PMID:25503965; IMP PMID:9826705 | involved in, IMP PMID:10369865; IEA
- Cnbd2: acts upstream of or within, IMP PMID:24339785 | involved in, IBA
- Meiosin: involved in, IMP PMID:32032549
- Prss42: acts upstream of or within, IDA PMID:23536369
- Catsperd: involved in, IMP PMID:21224844; NAS PMID:34225353
- Wdr48: acts upstream of or within, IMP PMID:24001775
- Adamts2: acts upstream of or within, IMP (occurs in testis) PMID:11284712
- H2ax: acts upstream of or within, IMP PMID:11934988
- Cnot7: involved in, EXP PMID:24787618
- Msh4: acts upstream of or within, IMP PMID:10809667
- Rpl27a: involved in, NAS PMID:36517592
- Cfap44: acts upstream of or within, IGI with Cfap43, Armc2, Ccdc146 PMID:35451961; IMP PMID:35451961
- Rpl23a: involved in, NAS PMID:36517592

Genes annotated directly: involved in, IEA (36):
- Actr3 (ARP3 actin-related protein 3)
- Adcy10 (adenylate cyclase 10)
- Atp2b4 (ATPase, Ca++ transporting, plasma membrane 4)
- Btg1 (BTG anti-proliferation factor 1)
- Cabs1 (calcium binding protein, spermatid specific 1)
- Calr (calreticulin)
- Ccnb1 (cyclin B1)
- Cdyl (chromodomain protein, Y chromosome-like)
- Ctsh (cathepsin H)
- Cyp51 (cytochrome P450, family 51)
- Dbil5 (diazepam binding inhibitor-like 5)
- Ddx6 (DEAD-box helicase 6)
- Dedd (death effector domain-containing)
- E2f1 (E2F transcription factor 1)
- Ghsr (growth hormone secretagogue receptor)
- Igf2r (insulin-like growth factor 2 receptor)
- Inhbb (inhibin beta-B)
- Kdm5a (lysine demethylase 5A)
- Khdrbs1 (KH domain containing, RNA binding, signal transduction associated 1)
- Kif6 (kinesin family member 6)
- Lrrk2 (leucine-rich repeat kinase 2)
- Mea1 (male enhanced antigen 1)
- Msh6 (mutS homolog 6)
- Ntrk1 (neurotrophic tyrosine kinase, receptor, type 1)
- Pgam2 (phosphoglycerate mutase 2)
- Pias1 (protein inhibitor of activated STAT 1)
- Pou4f2 (POU domain, class 4, transcription factor 2)
- Prm1 (protamine 1)
- Rb1 (RB transcriptional corepressor 1)
- Skil (SKI-like proto-oncogene)
- Spata6l
- Spo11 (SPO11 initiator of meiotic double stranded breaks)
- Sstr1 (somatostatin receptor 1)
- Tcfl5 (transcription factor-like 5 (basic helix-loop-helix))
- Tesk1 (testis specific protein kinase 1)
- Trp63 (transformation related protein 63)

Genes annotated directly: involved in, ISO (4):
Rgn, Gsr, Trp53, Mas1

Genes annotated directly: involved in, ISO; IEA (4):
Bckdk, Dnd1, Jag2, Notch1

Genes annotated directly: involved in, IEA; ISO (4):
- Snrpa1 (small nuclear ribonucleoprotein polypeptide A')
- Pnldc1 (poly(A)-specific ribonuclease (PARN)-like domain containing 1)
- Rbx1 (ring-box 1)
- Nlrp14 (NLR family, pyrin domain containing 14)

Genes annotated directly: involved in, IBA (5):
Prss44, Sass6, Slirp, Ttll3, Ttll8

Shown not to apply (2):
- Prnd (prion like protein doppel): involved in, IMP PMID:15161660
- S100a11 (S100 calcium binding protein A11): acts upstream of or within, IMP PMID:14579419

Complexes and other annotated entities (2):
- 60S cytosolic large ribosomal subunit, testis-specific variant: involved in, NAS PMID:36517592
- CatSpermasome complex, gamma subunit variant 2: involved in, NAS PMID:34225353

Further genes annotated to more specific terms (245):
Zfp42, Stk11, Nsun2, Vps54, Cib1, Zmynd12, Ica1l, Adad2, Zpbp, Pebp1, Pla2g3, Gopc, Catspere2, Tarbp2, Rsph6a, Dnah3, Tmf1, Slc26a6, Pdilt, Septin12, Ropn1l, Eif2s3x, Galntl5, Actl7a, Chn2,
Qki, Ehmt2, Dld, Eif2s2, Cabyr, Gm20824, Xlr4b, Gm2012, Slx, Slc22a14, Ddx25, Gm21858, Nectin2, Izumo3, Ift56, Nsun7, Gm4297, Frey1, Cep112, Dmrtc2, Fxr1, Zpbp2, Gm29276, Ift88, Xlr3c,
Acrbp, Dnah7b, Drc1, Chd5, Agfg1, Shbg, Pbp2, Tssk6, Gm28510, Rimbp3, Pcsk4, Fsip1, Dnah7a, Septin4, Jam2, Hook1, Nup210l, Ube2j1, Ccdc42, Rnf17, Capza3, Bbof1, Ccnb1ip1, Xlr, Bscl2,
Taf7l, Garin1a, Garin5a, Gm28919, Gm20820, Eif2s1, Slc9a8, Xlr3a, Eqtn, Gm6121, Ythdc2, Rnf8, Prkaca, Nme5, Vps13b, Fancg, Nphp1, Ccdc178, Kat5, Pithd1, Cfap119, Ybx2, Fsip2, Dnali1, Semg1,
Fscn3, Cep57, Adrm1, Iqcn, Oca2, Garin1b, Sec23ip, Cfap69, Rec8, Bsph1, Cfap58, Abhd2, Fam209, Ccdc38, Armc3, H2bc1, Adgrg2, Rsph1, Xlr4a, Gm20911, Cfap61, Cep70, Gm21117, Ddias, Xlr5c,
Rab1a, Ptch1, Garin2, Mkks, Pygo1, Xlr5a, Dynll1, 3830403N18Rik, Gm2030, Tubg1, Tbata, H3f4, Alms1, Dicer1, Gm5169, Iqcf1, Neurl1a, Dnah12, Rfx2, CK137956, Gm773, Gm14525, Ccdc62, Slc26a3, Spem3,
Gm28102, Cfap47, Osbp2, Tnk2, Cfap157, Spata22, Gm21095, Sox30, Ccr6, Etv5, H2al2a, Cfap97d1, Pygo2, Cfap57, Dpy19l2, Xlr3b, Fndc8, Sufu, Tdrd5, Gm28961, Ttll1, Dnah7c, Zmynd15, Gm20890, Ttc21a,
Ythdf2, Ropn1, Gm5935, Tsga8, Psme4, Gm21996, Ccdc181, Topaz1, Tpgs1, Gm5168, Rnase9, Spag16, Svs3a, Pacrg, Bbs2, Tssk4, Gm21294, Cftr, Aff4, Gm10488, Garin5b, Ccdc63, Fndc3a, Rhbdd1, Bbs4,
Armc12, Dnhd1, Tssk2, Pld6, Gm1993, Septin14, Agfg2, Spink1, Bsph2, Ttc12, Dnah1, Selenof, Klhl10, Mast2, Zbtb16, Calca, Gm29866, Iqcg, Pank2, Celf1, Zfp449, 1700013H16Rik, Pafah1b1, Garin3, Gm29554,
Cfap206, Cfap20, Strbp, Slxl1, Epc1, H1f7, Cabcoco1, Adad1, Pdcl2, Dhh, Actl9, Cfap70, Defb1, Yif1b, Six5, Gm5934, Garin4, Sox3, Cfap53, Xlr5b

GO term: spermatogenesis
The developmental process by which male germ line stem cells self renew or give rise to successive cell types resulting in the development of a spermatozoa.
Identifier: GO:0007283
Synonyms: generation of spermatozoa
Parent terms: is a developmental process involved in reproduction; is a male gamete generation
Child terms with annotated genes: spermatogonial cell division (11); primary spermatocyte growth (1); male germ-line stem cell asymmetric division (4); spermatocyte division (2); spermatid differentiation (340); spermatid cytoplasm removal during spermiation of flagellated sperm (1)
